positive regulation of vascular permeability
Homo sapiens, Gene Ontology annotations

Any process that increases the extent to which blood vessels can be pervaded by fluid.

Identifier: GO:0043117
Synonyms: up regulation of vascular permeability; up-regulation of vascular permeability; upregulation of vascular permeability
Parent terms: is a regulation of vascular permeability
Child terms with annotated genes: positive regulation of transport across blood-brain barrier (1); positive regulation of blood-brain barrier permeability (5)
Aspect: biological process
Evidence codes: IDA direct assay; IEA electronic annotation; IMP mutant phenotype

Genes annotated directly (8):
- BMP6 (bone morphogenetic protein 6): involved in, IDA (occurs in endothelial cell of umbilical vein) PMID:26598555
- FGFBP3 (fibroblast growth factor binding protein 3): acts upstream of or within, IDA PMID:18669637
- PDE2A (phosphodiesterase 2A): involved in, IMP PMID:17704206
- PDE3A (phosphodiesterase 3A): involved in, IMP PMID:17704206
- TGFB1 (transforming growth factor beta 1): involved in, IDA PMID:21168935
- TRPV4 (transient receptor potential cation channel subfamily V member 4): involved in, IMP PMID:23136043; IEA
- VEGFA (vascular endothelial growth factor A): involved in, IDA PMID:16109918; IDA (occurs in endothelial cell of umbilical vein) PMID:26598555; IEA
- ZG16B (zymogen granule protein 16B): involved in, IDA PMID:22907431

Genes annotated directly: involved in, IEA (5):
- EHF (ETS homologous factor)
- SPRY1 (sprouty RTK signaling antagonist 1)
- TACR1 (tachykinin receptor 1)
- TACR2 (tachykinin receptor 2)
- UCN (urocortin)

Shown not to apply (1):
- VEGFB (vascular endothelial growth factor B): involved in, IDA PMID:16109918

Complexes and other annotated entities (1):
- hsa-miR-23b-3p: involved in, IDA (occurs in endothelial cell of umbilical vein) PMID:27741223

Further genes annotated to more specific terms (6):
ANGPT1, APOE, OCLN, TJP1, TJP2, TJP3
